Disease: congenital myasthenic syndrome
Species: Xenopus tropicalis
Database: Alliance of Genome Resources disease annotations
Description: A neuromuscular junction disease that is characterized by weakness and easy fatiguability resulting from a genetic defect at the junction where the nerve stimulates muscle activity that result in muscle weakness and may affect nerve cells (presynaptic), muscle cells (postsynaptic) or the space between nerve and muscle cells (synaptic).
Identifier: DOID:3635
Synonyms: congenital myasthenia; congenital myasthenia gravi; congenital myasthenia gravis; congenital myasthenic syndrome, dominant/recessive; congenital myasthenic syndromes; congenital slow-channel myasthenic syndrome
Parent terms: is a physical disorder; is a neuromuscular junction disease
Child terms with annotated genes: Compton-North congenital myopathy (1); congenital myasthenic syndrome 22 (1); congenital myasthenic syndrome 8 (1); congenital myasthenic syndrome 15 (1); congenital myasthenic syndrome 7 (3); congenital myasthenic syndrome 12 (1); congenital myasthenic syndrome 20 (1); congenital myasthenic syndrome 1A (2); congenital myasthenic syndrome 3C (1); congenital myasthenic syndrome 3B (1); congenital myasthenic syndrome 3A (1); congenital myasthenic syndrome 10 (1); congenital myasthenic syndrome 14 (1); congenital myasthenic syndrome 9 (1); congenital myasthenic syndrome 6 (1); congenital myasthenic syndrome 21 (1); congenital myasthenic syndrome 19 (1); congenital myasthenic syndrome 17 (1); congenital myasthenic syndrome 11 (1); congenital myasthenic syndrome 13 (1); congenital myasthenic syndrome 2C (1); congenital myasthenic syndrome 2A (1); congenital myasthenic syndrome 16 (1); developmental and epileptic encephalopathy 117 (1); Congenital Myasthenic Syndrome, Fast-Channel (3); Congenital Myasthenic Syndrome, with Facial Dysmorphism, associated with Acetylcholine Receptor Deficiency (2); congenital myasthenic syndrome 4 (1)
Evidence codes: IEA electronic annotation

Associated genes (14):
- chrnb3 (cholinergic receptor, nicotinic beta 3): implicated via orthology, IEA based on unc-63 (Cel)
- myo9a (myosin 9a): implicated via orthology, IEA based on MYO9A (Hsa)
- syt8 (synaptotagmin 8): implicated via orthology, IEA based on Syt1 (Dme)
- chat (choline O-acetyltransferase): implicated via orthology, IEA based on chata (Dre)
- chrna4 (cholinergic receptor, nicotinic alpha 4): implicated via orthology, IEA based on unc-63 (Cel)
- syt5 (synaptotagmin 5): implicated via orthology, IEA based on Syt1 (Dme)
- chrnb2 (cholinergic receptor nicotinic beta 2 subunit): implicated via orthology, IEA based on unc-63 (Cel)
- chrna2 (cholinergic receptor, nicotinic alpha 2): implicated via orthology, IEA based on unc-63 (Cel)
- syt1 (synaptotagmin 1): implicated via orthology, IEA based on Syt1 (Dme)
- chrnb4 (cholinergic receptor, nicotinic beta 4): implicated via orthology, IEA based on unc-63 (Cel)
- chrna5 (cholinergic receptor nicotinic alpha 5 subunit): implicated via orthology, IEA based on unc-63 (Cel)
- slc25a1 (solute carrier family 25 member 1): implicated via orthology, IEA based on SLC25A1 (Hsa)
- vamp1 (vesicle associated membrane protein 1): implicated via orthology, IEA based on VAMP1 (Hsa)
- chrna1 (cholinergic receptor, nicotinic alpha 1): implicated via orthology, IEA based on chrna1 (Dre), unc-63 (Cel)

Further genes annotated to more specific terms (20):
snap25, gfpt1, chrnb1, chrnd, col13a1, chrne, musk, dpagt1, scn4a, rapsn, cntn1, prepl, cast, dok7, alg2, slc18a3, agrn, alg14, lrp4, slc5a7
